spermidine binding
Sus scrofa, Gene Ontology annotations

Binding to spermidine, N-(3-aminopropyl)-1,4-diaminobutane.

Identifier: GO:0019809
Parent terms: is a polyamine binding; is a cation binding
Aspect: molecular function
Evidence codes: IBA biological aspect of ancestor

Genes annotated directly (1):
- A0A287BSV4: enables, IBA
